Organism: Mus musculus
Source: CellMarker 2.0
Tissue: Peripheral blood
Condition: normal

Marker genes (1):
- Cd14 (CD14 antigen): experiment (PMID 34106206)

Cell type: Nonclassical (CD14- FCGR3+) monocyte, Peripheral blood
Papers: VISTA is an activating receptor in human monocytes. The Journal of experimental medicine 2021 (PMID 34106206)
